Organism: Homo sapiens
Source: miEAA, miRWalk GO mature

microRNAs (32):
hsa-miR-423-5p, hsa-miR-145-5p, hsa-miR-92b-3p, hsa-miR-26a-5p, hsa-miR-185-5p, hsa-miR-155-5p, hsa-miR-124-3p, hsa-miR-328-3p, hsa-miR-99b-3p, hsa-miR-21-5p, hsa-miR-186-5p, hsa-miR-16-5p, hsa-miR-615-3p, hsa-miR-625-5p, hsa-miR-199a-5p, hsa-miR-101-3p, hsa-miR-98-5p, hsa-miR-92a-3p, hsa-miR-760, hsa-miR-335-5p, hsa-miR-1-3p, hsa-miR-877-3p, hsa-miR-197-3p, hsa-miR-484, hsa-miR-23a-3p,
hsa-miR-744-5p, hsa-miR-30a-5p, hsa-let-7b-5p, hsa-miR-18a-3p, hsa-miR-149-5p, hsa-miR-488-5p, hsa-miR-130b-3p

microRNA set: GO0030850 prostate gland development
